GO term: microtubule cytoskeleton organization involved in mitosis
Species: Saccharomyces cerevisiae S288C
Database: Gene Ontology annotations
Description: Any microtubule cytoskeleton organization that is involved in mitosis.
Identifier: GO:1902850
Synonyms: microtubule cytoskeleton organisation involved in mitosis; microtubule dynamics involved in mitosis
Parent terms: is a microtubule cytoskeleton organization; is a mitotic cell cycle process
Child terms with annotated genes: mitotic spindle organization (35); establishment of mitotic spindle localization (20)
Aspect: biological process
Evidence codes: IEA electronic annotation

Genes annotated directly (1):
- DYN1 (dynein heavy chain): involved in, IEA

Further genes annotated to more specific terms (50):
DYN2, ARP10, BIK1, PAC11, ASE1, STU1, MIF2, KAR3, TEM1, TUB4, YHS7, FIN1, BIR1, CBF2, CLB1, SLK19, CIN8, DMA2, PAC1, IPL1, SHP1, SPC98, DYN3, KIP3, CIK1,
CDC48, CDC5, JNM1, BNI1, RRD1, ARP1, SHE1, KIP1, SNF1, SPC110, LDB18, NPL4, CNM67, UBC9, CDC28, MYO2, TVP38, NUF2, DMA1, TUB2, NIP100, RRD2, YBP2, NUD1, STU2
